Gene list: cellular sodium ion homeostasis
Species: Danio rerio
Database: FishEnrichr library Phenotype GeneRIF
Set type: genes linked to the term through PubMed papers that mention both

Genes (12):
- ap1b1 (adaptor related protein complex 1 subunit beta 1)
- atp1a1a.1 (ATPase Na+/K+ transporting subunit alpha 1a, tandem duplicate 1)
- atp1a1a.2 (ATPase Na+/K+ transporting subunit alpha 1a, tandem duplicate 2)
- atp1a1a.5 (ATPase Na+/K+ transporting subunit alpha 1a, tandem duplicate 5)
- atp6v1aa (ATPase H+ transporting V1 subunit Aa)
- cldnb (claudin b)
- edn1 (endothelin 1)
- ednraa (endothelin receptor type Aa)
- gcm2 (GCM transcription factor 2)
- p2rx4a (purinergic receptor P2X, ligand-gated ion channel, 4a)
- pth1a (parathyroid hormone 1a)
- slc4a4a (solute carrier family 4 member 4a)
